Organism: Candida albicans SC5314
Source: Gene Ontology annotations
Aspect: biological process
Evidence codes: IBA biological aspect of ancestor

Genes annotated directly (1):
- ADE12 (adenylosuccinate synthase): involved in, IBA

Further genes annotated to more specific terms (8):
- HPT1 (hypoxanthine phosphoribosyltransferase)
- ADE5,7 (bifunctional aminoimidazole ribotide synthase/glycinamide ribotide synthase)
- ADE17 (bifunctional phosphoribosylaminoimidazolecarboxamide formyltransferase/IMP cyclohydrolase)
- ADE8 (phosphoribosylglycinamide formyltransferase)
- CAALFM_C203360WA (AMP deaminase)
- ADE6 (phosphoribosylformylglycinamidine synthase)
- ADE1 (phosphoribosylaminoimidazolesuccinocarboxamide synthase)
- ADE2 (phosphoribosylaminoimidazole carboxylase)

GO term: IMP metabolic process
The chemical reactions and pathways involving IMP, inosine monophosphate.
Identifier: GO:0046040
Synonyms: IMP metabolism
Parent terms: is a purine ribonucleotide metabolic process; is a purine ribonucleoside monophosphate metabolic process
Child terms with annotated genes: IMP biosynthetic process (8)
